# dermal cyst

Organism: Mus musculus
Source: Mouse Genome Informatics, Mammalian Phenotype annotations of single-gene genotypes

presence of one or more abnormal membranous sacs in the dermis

Genes whose perturbation gives this phenotype (8):
- Dsc1 (desmocollin 1): Dsc1<tm1Dga>/Dsc1<tm1Dga> PMID:11714727
- Hr (Hr, lysine demethylase and nuclear receptor corepressor): Hr<hr>/Hr<hr> PMID:14946445; Hr<rh-bmh>/Hr<rh-bmh> PMID:15010296; Hr<rhsl>/Hr<rhsl> PMID:15955095; 7 more
- Polb (polymerase (DNA directed), beta): Polb<tm1a(KOMP)Wtsi>/Polb<tm1a(KOMP)Wtsi>
- Porcn (porcupine O-acyltransferase): Porcn<Gt(CSD256)Byg>/Y PMID:22412863
- Ptch1 (patched 1): Ptch1<tm1Zim>/Ptch1<+> PMID:9585239
- Rxra (retinoid X receptor alpha): Rxra<pke>/Rxra<pke> PMID:16259011
- Vdr (vitamin D (1,25-dihydroxyvitamin D3) receptor): Vdr<tm1Ska>/Vdr<tm1Ska> PMID:11851870; Vdr<tm1Mbd>/Vdr<tm1Mbd> PMID:9275211
- wal (waved alopecia): wal/wal

Identifier: MP:0001247
Synonyms: cystic dermis; dermal cysts
Parent terms: is a abnormal dermal layer morphology; is a skin cyst
